2-amino-1-methyl-6-phenolimidazo(4,5-b)pyridine-DNA adduct
Homo sapiens, Harmonizome dataset CTD Gene-Chemical Interactions

Link: http://ctdbase.org/detail.go?type=chem&acc=C502239
Set type: chemical
Association: gene-chemical associations by manual literature curation
Measurement: association by literature curation

Genes (8):
- APC (APC regulator of Wnt signaling pathway)
- CYP1A1 (cytochrome P450 family 1 subfamily A member 1)
- GSTP1 (glutathione S-transferase pi 1)
- HPRT1 (hypoxanthine phosphoribosyltransferase 1)
- HRAS (HRas proto-oncogene, GTPase)
- POLH (DNA polymerase eta)
- POLK (DNA polymerase kappa)
- XPA (XPA, DNA damage recognition and repair factor)
